# Increased Exploration In New Environment MP:0001415

Organism: Mus musculus
Source: Enrichr library MGI Mammalian Phenotype Level 4 2024
Set type: genes associated with a phenotype
Resource: http://www.informatics.jax.org/

Genes (135):
Abca2 Abhd13 Actr5 Adcy1 Adcyap1 Adora1 Adra1b Ap4e1 Apoe Arih1 Arx Atp10a Atp1a3 Atp9a AU040320 C7 Cacna1b Cacna1g Cacng8 Calm1 Cdh18 Cdkal1 Chrna4 Ckb Clock
Cnih2 Cnr1 Cntnap2 Cox4i1 Csnk1g1 Cyp4b1 Dbn1 Disc1 Drd1 Drd3 Dytn Eif2a Epb41l1 Ephb1 Ephb2 Erc2 Exoc1 Eya3 Fam120a Fmr1 Focad Fosb Foxe3 Gabra1 Gabrb2
Gatad2b Gpr153 Gpr88 Gria1 Grin1 Haao Hdgfl3 Hnrnpc Htr5a Htt Igsf9b Il21r Iqsec2 Itsn2 Kcna6 Kcnb1 Kcnc1 Kcnj6 Kcnq3 Kif3b Klhl1 Kmo Krt32 Lcorl Lrit3
Lrrtm1 Lsamp Map6 Pfn2 Mylip Neurod2 Nlgn3 Npas3 Nrg3 Opalin Ophn1 P2rx5 Pde1b Pde4b Pigk Pkd2l2 Pla2g6 Plxna4 Ppfia3 Ppp1r9b Ppp4r2 Ptchd1 Ptprf Ptprk Rab11fip4
Rhoq Rimoc1 S100a1 Satb1 Sh3kbp1 Shisa7 Sipa1l1 Slc1a1 Slc25a1 Slc5a5 Slc6a3 Slc6a7 Slitrk2 Snx14 Srbd1 St8sia2 Stx16 Stxbp1 Tanc2 Tbx22 Tmem14a Tmem67 Tmod2 Tppp Trim66
Tspan7 Ttyh3 Urb1 Vgf Vldlr Wdr45 Ykt6 Zfp280c Zfp503 Zhx3
